Gene-disease associations from all sources, text mining included, DisGeNET
Organism: Homo sapiens

Cerebellitis: GLUD2, GRIN2B
Cerebellopontine Angle Tumor: COX8A, CTSL, NLN
Cerebral Amyloid Angiopathy, Genetic: CST3, ITM2B
Cerebral Amyloid Angiopathy, Gsn-Related: GSN
Cerebral Arteriosclerosis: ACHE, ACTB, HSPA4, PON1, TPM1
Cerebral Cavernous Hemangioma: KRIT1, CCM2
Cerebral Cavernous Malformations 1: KRIT1, CCM2, PDCD10, MMP3, TGFBR2
Cerebral Embolism and Thrombosis: PLAT, PLAU
Cerebral Hemangioblastoma: VHL
Cerebral Palsy, Atonic: POMC
Cerebral Palsy, Dystonic-Rigid: POMC
Cerebral Palsy, Mixed: POMC
Cerebral Palsy, Quadriplegic, Infantile: POMC
Cerebral Palsy, Rolandic Type: POMC
Cerebral Palsy, Spastic Quadriplegic, 1: GAD1, ADD3, KANK1
Cerebral Palsy, Spastic Quadriplegic, 2: KANK1
Cerebral Thrombus: SERPINC1, PLAT, VWF
Cerebral Venous Angioma: PDCD10, CCM2, RBM12, SMUG1
Cerebral arterial aneurysm: ALB
Cerebral arteritis: CXCL8
Cerebral artery stenosis: PIGA, CST3, PLA2G7
Cerebral ataxia: RAD51C, ATXN7
Cerebral cortical neurodegeneration: POLG
Cerebral dysgenesis: SNAP29, DNM1L
Cerebral dysgenesis, neuropathy, ichthyosis, and palmoplantar keratoderma syndrome: SNAP29, PI4KA
Cerebral herniation: ALB, CCT, CPP
Cerebral hygroma: PDGFRA
Cerebral salt-wasting syndrome: HP
Cerebral sarcoma: DICER1
Cerebral seizure: DMD, SGCA
Cerebral volume loss: PARS2, IARS2, RARS2
Cerebritis: APP
Cerebro-facio-thoracic dysplasia: TMCO1
Cerebrocostomandibular Syndrome: SNRPB, COG1
Cerebrocostomandibular-Like Syndrome: SNRPB, COG1
Cerebrofaciothoracic Dysplasia: TMCO1
Cerebrofrontofacial Syndrome: ACTG1, ACTB
Cerebrooculofacioskeletal Syndrome 2: ERCC2
Cerebrooculofacioskeletal Syndrome 3: ERCC5, BIVM-ERCC5
Cerebroretinal vasculopathy: TREX1
